# Acrodysostosis 1, with or without Hormone Resistance

Organism: Rattus norvegicus
Source: Rat Genome Database disease ontology annotations
Evidence codes: ISO sequence orthology

Genes annotated directly (1):
- Prkar1a (protein kinase cAMP-dependent type I regulatory subunit alpha): ISO from OMIM; ISO from ClinVar PMID:11115848

Identifier: DOID:9001451
Synonyms: ACRDYS1; ADOHR
Parent terms: is a acrodysostosis
